# L-kynurenine transmembrane transport

Organism: Mus musculus
Source: Gene Ontology annotations
Aspect: biological process
Evidence codes: IEA electronic annotation; ISO sequence orthology; ISS sequence or structural similarity

The directed movement of L-kynurenine across a membrane.

Genes annotated directly (1):
- Slc7a11 (solute carrier family 7 (cationic amino acid transporter, y+ system), member 11): involved in, ISS; IEA; ISO

Identifier: GO:0140924
Parent terms: is a L-alpha-amino acid transmembrane transport
